GO term: sodium:phosphate symporter activity
Species: Xenopus tropicalis
Database: Gene Ontology annotations
Description: Enables the transfer of a solute or solutes from one side of a membrane to the other according to the reaction: Na+(out) + phosphate(out) = Na+(in) + phosphate(in).
Identifier: GO:0005436
Synonyms: sodium/phosphate symporter activity
Parent terms: is a phosphate transmembrane transporter activity; is a solute:sodium symporter activity
Aspect: molecular function
Evidence codes: IBA biological aspect of ancestor; IEA electronic annotation; ISS sequence or structural similarity

Genes annotated directly (5):
- slc17a7 (solute carrier family 17 (vesicular glutamate transporter), member 7): enables, ISS
- slc34a3 (solute carrier family 34 (type II sodium/phosphate cotransporter), member 3): enables, IEA; IBA
- slc20a2 (solute carrier family 20 (phosphate transporter), member 2): enables, ISS; IBA
- slc20a1 (solute carrier family 20 member 1): enables, ISS; IBA
- slc34a2 (solute carrier family 34 member 2): enables, IEA; IBA
